# NONHSAG005928

Organism: Homo sapiens
Source: miEAA, NPInter mature

microRNAs (8):
hsa-miR-103a-2-5p, hsa-miR-15b-5p, hsa-miR-16-1-3p, hsa-miR-188-3p, hsa-miR-195-3p, hsa-miR-424-5p, hsa-miR-497-3p, hsa-miR-503-3p
